BL1010 (FKBP15)
Homo sapiens, Harmonizome dataset NURSA Protein Complexes

Set type: protein complex
Association: protein-protein complex associations by identification of protein in complex recovered using IP-MS
Measurement: protein complex by immuno-precipitation followed by mass spectrometry

Genes (142):
ACTB, DDX3X, TUBB, RFC3, POLDIP3, PARP1, OXSR1, PCBP2, FKBP15, DNM1L, HSP90AB1, FHL3, CLTC, TUBB4B, TPR, SPAG5, ACTG1, NOLC1, HSPA2, SNRPE, SEPTIN8, USO1, DARS1, RPA1, HSPA1B,
GAR1, TXN, RFC5, HNRNPM, MAP7, HNRNPK, DIAPH1, PLIN3, NOP10, COPG1, KARS1, CCT3, ACTG2, FASN, CAMSAP2, EIF4A2, HSPA5, EIF4G1, RUVBL2, GCN1, CSE1L, RBBP7, NIBAN2, HSPB1, TBC1D15,
TUBB6, HSPA1L, SNX16, RAB8B, CCT2, DCD, TUBA1B, ARHGEF2, TUBA1C, CCT8, CCT5, ARL1, CCT7, HSPA8, RPS3, TUBB2A, NHP2, CAPG, IQGAP1, PFKL, HSPBP1, LRRC40, GAPDH, HSPA6, HSP90B1,
DNM2, ENO1, NDRG1, TLN1, RARS1, RPLP2, NUCLEOLIN, EIF4A1, IPO9, UBQLN4, SAR1A, HNRNPU, PPIA, RPL7, LMNA, TUBA3E, VIM, PDXDC1, GOLGA4, FLNA, UBE2K, CCT4, SNRPA1, CLINT1, MKI67,
MATR3, TUBB3, NUP93, RAB33B, LARS1, PCBP1, EEF1A2, TNPO1, DYNC1H1, MAGED2, IPO5, CLASP2, DDX17, TRIP13, CKAP5, PRDX1, EEF1A1, RUVBL1, HSPA1A, TRIM28, ARHGAP1, SEPTIN9, PHGDH, TOP2A, DDX39A,
POLR1C, PCBP3, TUBA4A, CNOT1, ARFGAP3, HSPD1, UBAP2L, SFPQ, EPRS1, EIF4A3, RPLP0, RPS23, IARS1, HSP90AA1, TRIM39, XPO1, NUMA1
